GO term: 4-oxoproline reductase activity
Species: Danio rerio
Database: Gene Ontology annotations
Description: Catalysis of the reaction: 4-hydroxy-L-proline + NAD+ = 4-oxoproline + NADH + H+.
Identifier: GO:0016617
Synonyms: hydroxy-L-proline oxidase activity
Parent terms: is a oxidoreductase activity, acting on the CH-OH group of donors, NAD or NADP as acceptor
Aspect: molecular function
Evidence codes: IEA electronic annotation; ISS sequence or structural similarity

Genes annotated directly (1):
- bdh2 (3-hydroxybutyrate dehydrogenase 2): enables, IEA; ISS
